Organism: Homo sapiens
Source: Harmonizome dataset CTD Gene-Chemical Interactions
Set type: chemical
Association: gene-chemical associations by manual literature curation
Measurement: association by literature curation

Genes (21):
PPARG HAVCR1 BCL2 MMP9 TNF NOS2 VCAM1 CASP3 ICAM1 MAPK8 BAX CAT IL4 IL6 MAPK9 CASP9 CXCL1 IL1B G6PD GSR CXCL8

Set: Hesperidin
A disaccharide derivative that consists of hesperetin substituted by a 6-O-(alpha-L-rhamnopyranosyl)-beta-D-glucopyranosyl moiety at position 7 via a glycosidic linkage. (Chemical Entities of Biological Interest Ontology, CHEBI_28775)
Link: http://ctdbase.org/detail.go?type=chem&acc=D006569
